hsa-miR-23a-3p (part 3 of 3)
Homo sapiens, DIANA-TarBase v9

Targets supported by HITS-CLIP, PAR-CLIP, qCLASH, continued:
NOTCH2 ZNF724 C8orf58 VCP LAMP2 KDM5C HMGB2 LOC112694756 PRP4K ATG9A LEMD3 ASXL1 ATG3 HIF1AN SHROOM3 RCHY1 IPO9 TFAM SOWAHC STK4 ZNF138 ZFP36L2 PCF11 STAM2 CDH1
NOM1 ZBTB39 BLTP2 GTF3C6 TUFM SLC4A7 EPB41L4A TXLNG GPATCH8 ATXN7L3 GNAI3 UBR3 SMU1 TPR VIM WDR26 STIP1 PPP6C PLEC YIPF3 NHLRC2 HECTD1 ATIC USP34 COPS2
SLC35E1 ZRANB2 STX12 ZNF107 ZNF195 EPS15 AQR CHD3 LSG1 AHNAK2 ISOC1 ZNF595 NR1D2 TSNAX TM2D2 RRM1 NPM1 FNIP1 ZNF66 ANKRD33B PABPC1 WBP2 NUDT21 SMCHD1 AGO2
IREB2 UQCRC1 KIRREL1 NPC2 SCYL1 TPT1 HIPK2 EEF2 EEF1A1 MAST2 ERH RAB10 SEC24B KDM2A HOOK3 SORL1 SF3B2 CALM3 SERBP1 FEM1B CNN2 TXNIP MLXIP ZNF681 FLNA
SRRM2 PRKAG2 NUAK2 TJP1 TNPO1 HIF1A EIF2B4 ZNF141 DLG5 PRELID3B SNX27 PANK3 RPL37 DIS3 RANBP2 TRAM1 EWSR1 NR6A1 DCP2 SMARCC1 PIP5K1A MOV10 ZC3H12C ZNF267 SOX4
PPA1 RETREG3 PRPF38B SIX4 HMMR TLN1 REEP5 ZNF253 TAF4 ABL1 ZNF92 SSH1 AXL LAMA3 GLS RAN MIDN GPSM1 CAMTA1 CCT5 GOLGA4 SLC25A36 KDM5B VARS1 IDE
KMT5A BORA DYNC1H1 WDR6 NEB MIER3 LTBP4 BTG2 TNRC18 FLNC COX6A1 HNRNPA2B1 LAMB2 GDI1 CASK PTBP3 FTL TMED9 HCFC1 SETD2 FOXK1 KPNB1 HIC1 EEF1G DBF4
TRIM33 RPL5 VKORC1L1 KIF20A EIF4EBP2 IGFBP3 ZNF85 PPIF KHSRP ZBTB10 NEO1 TM9SF3 ERCC3 SSR3 TRIO STK35 H4C14 UBR4 ATP1B1 COPS7A SARS1 ZNF708 ZIC5 NCAPG2 PRPF38A
C5orf15 UBE2K ACTN4 QARS1 ARL6IP1 CPEB2 SESN2 SPRYD4 CEP170B PEDS1-UBE2V1 PRKX MCM4 NARS1 ADNP ATE1 TMEM170A SLC38A2 SIK3 NBEAL2 THBS1 SET CAD PRKDC MACF1 YTHDF1
PABPC4 PPP1R8 HSPA9 ZCCHC14 RHOBTB3 CD44 ERGIC1 CELSR1 POLR3A DDX3X PSAP UBR5 HSD17B10 AGAP1 GLYR1 CSNK1D VCPIP1 COL4A2 OXA1L RLIG1 SMN1 ARPC2 ZZEF1 RMND5A ZNF728
SMS CDC73 MKI67 DEGS1 SMURF2 TBC1D9B ROCK2 SON TNKS2 FUT4 PDGFA DNAJC3 KRT19 CCT3 SMC3 FSD1L CCND1 SEPTIN9 ZNF286A SPRED1 CDV3 RPLP0 KMT2D RAB35 COLGALT1
MYBL2 EIF4G1 FBN2 HERC2 ZNF43 ADGRA3 SYNE1 TRIM35 OSBP BTBD1 ABL2 AK4 RCC2 SFT2D2 MAP1B GTF3C4 USP5 GOLGA2 CHORDC1 PARP14 ANKRD52 ATAD5 NSA2 ZFYVE26 EGR1
GPI PKDCC DNAJA2 MTDH ESPL1 ZKSCAN5 RAPGEF2 EPRS1 ARHGDIA

Targets supported by HITS-CLIP, qCLASH (346):
AAK1, ACAA2, ACAP2, ACSS2, ACTR8, ADAMTS1, ADCY3, ALDH2, ANKRD29, AP3D1, APEH, APH1A, APMAP, ARHGAP11B, ARHGAP18, ARHGEF17, ARL1, ARL4C, ARRDC4, ATP5MC3, ATP6V1G1, ATRN, AUP1, BAIAP2, BCAR1,
BCL2L11, BOD1L1, BRAF, BRK1, BRWD3, CARNMT1, CCDC50, CCNDBP1, CCNJ, CCT7, CD24, CD46, CD55, CDC50B, CELSR3, CFDP1, CFL2, CHAC1, CHIC1, CLTC, COL4A5, COPA, COPB1, COX20, COX5A,
CPSF6, CRNKL1, CSNK1A1, CTC1, CTDNEP1, CTNNAL1, CTSZ, CTTNBP2, DAB2IP, DAP, DCAF17, DDX19A, DEK, DGCR2, DHRS11, DKK3, DMXL2, DNAJC30, DOCK10, DOCK11, DOCK7, DOCK9, DOK6, DSP, DTWD2,
DYNC2I1, DYNLT1, DYSF, EFNB2, EFR3A, EGLN2, EHD2, EIF2AK4, EIF4E, ELP2, EMSY, ENSG00000254692, ENSG00000255439, ENSG00000259522, ENSG00000259529, ENSG00000268173, ENSG00000283321, ENSG00000285238, ENSG00000286001, ENSG00000286239, EPG5, EPHB2, ERCC6, ETF1, EXOC4,
EXOC5, FAM199X, FAM91A1, FARSB, FGB, FKBP10, FLOT1, FMC1-LUC7L2, FMNL2, FOS, FRMD5, GCOM1, GMDS, GNS, GPC4, GPR161, GRAMD2B, GSPT2, GUCY1B1, HAUS1, HBEGF, HDAC1, HDAC3, HDAC7, HERC6,
HGSNAT, HMGN2, HNRNPA0, HNRNPAB, HNRNPD, HPS3, HSPA4, HSPH1, IARS2, IGF1R, IPO13, IPO7, IPO8, IRF2BP2, ITPR2, KALRN, KCNK3, KDM3A, KIAA1549, KIF16B, KLHL11, KPNA4, LAMC1, LGR4, LMAN1,
LONRF1, LRPPRC, LRRC40, LYPLA1, MAMDC2, MAML1, MAP3K6, MAP3K9, MARCKS, MAZ, MCM3AP, METAP1, METTL3, MGAT4B, MINDY2, MLLT6, MMGT1, MMS19, MOB1A, MOCS3, MRC2, MRPL42, MRPS23, MSI2, MTG1,
MTMR1, MYO10, NAMPT, NCEH1, NCKAP1, NDUFA3, NKAP, NOMO1, NOP14, NUP210, NUP43, OCRL, OGFOD1, PARD3, PARVA, PDCD6IP, PFDN5, PFKFB4, PHIP, PICALM, PIGS, PKP2, PNPLA6, POLR1A, POLR1E,
PPFIA1, PPID, PPP1CB, PPP1R12C, PPP1R13B, PREX2, PRKAA2, PRODH, PRPF6, PSMC6, PTAR1, PTEN, PTK7, PUF60, RAB2A, RAB8B, RABL6, RAD50, RANBP9, RASA2, RBM42, RBPMS, RCC1L, RCN1, RELA,
RGPD6, RICTOR, RIGI, RIOK1, RNF115, RNF214, RNF26, RNPEP, RNPS1, ROR1, RPL13A, RPS16, RPS3A, RPS6KA1, RPS6KB1, RXYLT1, RYR3, SAPCD2, SCP2, SDHB, SEC24A, SECISBP2, SENP3-EIF4A1, SFXN5, SGPP1,
SHROOM2, SLC1A1, SLC25A16, SLC25A3, SLC25A37, SLC25A5, SLC7A11, SLITRK5, SLK, SMARCA5, SNTB2, SNX13, SNX4, SNX5, SPPL2A, SRGAP1, SRGAP2C, SRPK1, SSBP3, STAM, STC2, STK26, STRN, SUSD1, SYDE2,
TAPT1, TARS3, TATDN2, TBC1D19, TBC1D4, TBCD, TCEA1, TDG, TF, TFPI2, TGOLN2, THOC1, TMCC3, TMEM106B, TMEM131, TMEM167A, TMEM178B, TNKS, TNS3, TOMM34, TOPORS, TOX3, TRIM44, TRIP11, TRPC4AP,
TSPYL1, TTC13, TUBA1B, TUG1, UACA, UBA6, UBASH3B, UBE2O, UBN2, UCHL5, UGCG, UQCRC2, USP38, USP40, UTP18, VAT1, VMA21, VPS13C, WDR11, WDR59, XKR4, XRCC6, XYLT1, YIF1A, YIF1B,
ZBTB37, ZFC3H1, ZNF181, ZNF236, ZNF281, ZNF302, ZNF354B, ZNF493, ZNF57, ZNF608, ZNF626, ZNF716, ZNF727, ZNF729, ZNF737, ZNF738, ZNF791, ZNRF2, ZSCAN12, ZSCAN29, ZYG11B

Targets supported by Luciferase Reporter Assay (1):
ATAT1

Targets supported by Luciferase Reporter Assay, PAR-CLIP (1):
- LDHB (lactate dehydrogenase B)

Targets supported by PAR-CLIP (1224):
AATF, ABCA7, ABCC1, ABCC6, ABHD12, ABHD4, ABHD6, ABI1, ABITRAM, ABRACL, AC011005.1, ACAA1, ACADVL, ACAT2, ACP5, ACTMAP, ACTR5, ADAM15, ADAM19, ADAMTSL1, ADAMTSL4, ADCK2, ADCY7, ADI1, ADPRHL1,
ADRM1, AEBP2, AEN, AGPAT4, AHNAK, AIP, AIRIM, AK1, AKAP4, AKAP8, ALAD, ALG11, AMIGO2, AMMECR1, ANAPC13, ANAPC7, ANKLE1, ANKRD30B, ANP32D, AOC2, AOC3, AP2A1, AP5S1, AP5Z1, APOC1,
APOL6, APOOL, AQP3, AREL1, ARF5, ARFGAP1, ARFGAP2, ARFIP2, ARHGAP19, ARHGEF11, ARHGEF2, ARHGEF5, ARID3B, ARMC5, ASAH2B, ASB6, ASCC2, ASF1B, ASH2L, ASL, ASXL2, ATAD2, ATF4, ATF7, ATF7IP2,
ATG13, ATG5, ATP5MC2, ATP5MF, ATP6AP2, ATP6V1H, ATRIP, AUNIP, AURKB, AZIN1, B2M, B4GALNT1, B4GALT1, BAAT, BACE1, BAG2, BAG5, BAHCC1, BAIAP2L1, BCCIP, BCORL1, BCS1L, BEND4, BHLHE40, BLCAP,
BNIP3, BRD2, BRD7, BRI3, BSDC1, BSG, BTG1, BTG3, BTN3A2, C12orf76, C14orf119, C14orf132, C16orf95, C1orf174, C1orf198, C1orf52, C22orf39, C22orf46P, C2CD5, C3orf38, C3orf52, C4orf46, C9orf78, CACNA2D2, CADM1,
CALR, CAMKK2, CAPN12, CARD10, CARD8, CARS1, CASP8AP2, CASP9, CBFB, CBX1, CBX4, CCDC12, CCDC14, CCDC141, CCDC43, CCDC47, CCDC85C, CCDC9, CCDC93, CCN1, CCNB1, CCND3, CCNI2, CCR5, CCT8,
CD48, CD68, CD74, CDC16, CDC37, CDC42, CDC42EP1, CDC42EP2, CDCA2, CDCP1, CDH24, CDK4, CDK5RAP2, CDK5RAP3, CDK8, CDKAL1, CDKN1A, CDR2, CDR2L, CEBPG, CENPH, CEP152, CEP164, CEPT1, CFAP43,
CFLAR, CHAF1A, CHCHD1, CHCHD2, CHERP, CHMP2A, CHRNB1, CHST3, CIAO2A, CIAPIN1, CINP, CIZ1, CKAP4, CKB, CKS1B, CLDN12, CLEC2B, CLGN, CLNS1A, CLPTM1, CLSTN3, CMKLR1, CMSS1, CMTR1, CNDP2,
CNTNAP1, COA4, COA6, COASY, COL18A1, COMMD6, COMMD8, COPE, COPG1, COPS5, COPZ1, CORO7, COX16, COX7C, CPAMD8, CPT1A, CPT2, CR2, CRABP2, CRB3, CRCP, CREBZF, CRELD2, CRISPLD1, CRK,
CRKL, CRLF1, CRMP1, CRTC2, CRYZ, CSNK2A3, CSRNP1, CSTF2T, CSTF3, CT45A1, CT45A6, CT45A7, CT45A9, CTNNA1, CTSA, CTSC, CTTN, CUL4B, CUTC, CWC15, CXCL1, CYB5R1, CYP1B1, CYTH1, CYTIP,
DAGLA, DAPP1, DAXX, DCAF13, DCAF5, DCAF7, DCAKD, DCXR, DDAH2, DDB2, DDR1, DDX10, DDX41, DEDD, DEF8, DENND3, DGKA, DHRS3, DHRS7B, DHX9, DIO1, DIRAS3, DISP1, DKC1, DLG1,
DLL3, DNAH11, DNAJA4, DNAJB2, DNAJB9, DNTTIP2, DOK3, DOK4, DOT1L, DPAGT1, DPH2, DPH3, DPP7, DRG1, DTL, DTX3L, DTYMK, DUSP11, DUSP12, DUSP22, DYNC1I2, E2F1, EAF2, EARS2, EDEM2,
EDRF1, EGR2, EHBP1L1, EHMT1, EIF2AK2, EIF2B5, EIF3C, EIF3F, EIF4E2, ELFN2, ELK1, ELOC, ELP4, ENSA, ENSG00000204422, ENSG00000260272, ENSG00000270299, ENSG00000282988, ENSG00000284292, ENTPD5, ENTR1, EP300, EPCAM, EPHB4, EREG,
ERF, ERG28, ERRFI1, ESCO1, ESF1, EVPL, EXOSC7, EXOSC9, EXT2, FAF2, FAM107B, FAM168A, FAM234B, FAM53C, FANCE, FBXL18, FBXL20, FBXL3, FBXL4, FBXO3, FBXO33, FBXO5, FBXO9, FCHSD1, FEM1A,
FGD1, FGF10, FIGN, FKBP15, FKBP1A, FKBP1C, FLYWCH1, FNBP4, FOCAD, FOSL2, FOXB1, FOXK2, FOXM1, FOXP1, FOXRED2, FTSJ3, FZD2, GAS6, GATM, GBA1, GBP4, GDI2, GET1, GGCT, GGH,
GINS2, GLRA3, GMIP, GMPPB, GMPR, GNB1, GNB1L, GNB2, GNL2, GOLGA1, GOLPH3L, GON7, GOSR1, GPRC5A, GRAMD1A, GRIK4, GRIK5, GRIN2D, GRINA, GRIP1, GRK3, GRPEL2, GSDMD, GSE1, GTPBP1,
GTPBP3, GUCD1, GYS1, H3-3B, H4C4, HAPLN3, HAUS3, HAX1, HDAC2, HDGF, HEBP1, HM13, HMGB1, HNRNPCL1, HNRNPH1, HNRNPL, HNRNPU, HOXB13, HOXB4, HPS1, HR, HSPA5, HSPB6, HTRA2, HYOU1,
IBA57, ID2, IFFO2, IFIT5, IFRD1, IGF2, IGF2BP2, IGFBP2, IGFBP4, IL10RB, IL1B, IL21R, ILRUN, IMPDH2, ING5, INHBA, INTS1, IPO4, IQUB, ISCU, ISG20L2, ITGA3, ITGB1, ITPKB, IVD,
JMJD1C, JPT1, JUP, KANSL2, KARS1, KAT7, KAT8, KATNA1, KCNJ14, KCTD13, KCTD15, KCTD2, KCTD5, KDELR1, KEAP1, KIAA0040, KIAA0319L, KIF14, KIF23, KIN, KLC1, KLF11, KLF2, KLHL14, KNTC1,
KPNA2, KRABD2, KRABD5, KRAS, KRT12, KRT7, KRTAP2-3, KXD1, LAD1, LATS2, LCLAT1, LDAH, LDLRAP1, LEFTY1, LEO1, LETMD1, LGALS3, LGALS3BP, LHX2, LIMD1, LIN28A, LIN28B, LIN54, LLGL1, LMAN2,
LMNA, LMNB2, LNPK, LRCH4, LRP11, LRP5, LRRC59, LSM2, LSM6, LSR, LTAP1, LTBP2, LUZP1, LY6E, LY6G5B, LY9, LYN, LYRM2, LZTS2, MACIR, MAD2L1, MAF, MAFK, MALSU1, MAML2,
MAP3K14, MAPKAPK5, MARCHF7, MATCAP1, MAX, MBD1, MBD3, MBD4, MBNL1, MBOAT7, MC1R, MDH2, MDP1, MECP2, MED12, MED15, MEIG1, MEIKIN, METRN, METTL13, METTL25B, METTL8, MEX3B, MEX3C, MFAP1,
MFN2, MFSD1, MFSD12, MGAT5, MICOS13, MIGA2, MIMS1, MIR9-1HG, MLF1, MMP14, MMP15, MORC2, MOSMO, MOSPD3, MPDU1, MPHOSPH10, MPV17L2, MRI1, MROH6, MRPL15, MRPL24, MRPL30, MRPL49, MRPS16, MRPS25,
MRRF, MT-CYB, MT-ND6, MTAP, MTHFD1L, MTHFD2L, MTMR6, MTSS2, MUC13, MUC5B, MVB12A, MYD88, MYH14, MYH15, MYL12A, MYO1C, MYO9B, MYRF, NAA40, NAB2, NACA, NADK2, NAE1, NAGA, NAGPA,
NALF2, NAP1L5, NBPF3, NCOR2, NCSTN, NDEL1, NDRG1, NDUFA2, NDUFAB1, NDUFAF2, NDUFB11, NDUFC1, NDUFS2, NECTIN1, NEK2, NELFA, NEU3, NEURL1B, NFIB, NFKBIA, NGDN, NGLY1, NHSL1, NHSL2, NID2,
NIPAL1, NIPSNAP1, NKAPD1, NKIRAS2, NLRP2, NLRX1, NMD3, NME1, NMT1, NOL6, NPLOC4, NPM3, NR4A1, NRDE2, NRGN, NSF, NSMF, NT5C3B, NTAQ1, NTN1, NTRK1, NUCLEOLIN, NUDC, NUMA1, NUP58,
NVL, OAT, OAZ1, OR13C8, OR2B6, OR4F5, OR4M1, OR5AR1, OSBPL9, OSGIN2, OSMR, OTUB1, OTUD4, OTULIN, P3H1, P3H3, P4HB, PAF1, PAFAH1B2, PAIP2B, PAK4, PALM2, PANK4, PAPSS2, PARN,
PARP1, PARP10, PARP3, PBX1, PBX3, PBXIP1, PCDHGA12, PCGF3, PCGF5, PCK2, PCLAF, PCNX3, PDCD2L, PDCL, PDE3A, PDP1, PELP1, PER1, PES1, PEX14, PFAS, PFDN1, PFKP, PGAP3, PGBD2,
PGD, PGGT1B, PGLS, PGM1, PGS1, PHF13, PHF21A, PHLDB2, PHRF1, PIGU, PIK3C2A, PIK3C2G, PIM1, PISD, PITPNM3, PITX1, PIWIL1, PKN2, PLCB3, PLCL1, PLCXD2, PLEKHB2, PLEKHG3, PLEKHJ1, PLEKHM2,
PLEKHM3, PLEKHO1, PLK1, PLK4, PLPP3, PLS1, PLSCR3, PLXNB2, PLXND1, PMAIP1, PNKD, PNLDC1, POGK, POLE3, POLR1D, POLR1F, POLR2A, POLR2C, POLR3D, POM121, POM121C, PON2, PPAN, PPAN-P2RY11, PPARA,
PPIE, PPIL4, PPM1B, PPP1CA, PPP1CC, PPP1R11, PPP1R13L, PPP1R15B, PPP1R16A, PPP1R1B, PPP4C, PPP4R2, PPP5C, PPRC1, PRDX1, PRDX4, PRELID1, PRKAA1, PRKAB1, PRKAB2, PRKAG1, PRKAR1B, PRKCSH, PRKCZ, PRMT1,
PRMT2IP, PRMT3, PRNP, PROB1, PRPF18, PRPF19, PRPF31, PRPSAP1, PRR11, PRR12, PRRG2, PRSS23, PSAT1, PSMA4, PSMB10, PSMB3, PSMB5, PSMB6, PSMC3, PSMC3IP, PSMC4, PSMD4, PSME2, PSMG3, PTCD1,
PTGES2, PTGS2, PTMS, PTPMT1, PTPN21, PTPN3, PTPRE, PTPRS, PTRH2, PTTG1, PWP2, PYGM, PYGO2, QTRT2, RAB11A, RAB11FIP5, RAB3A, RAB4A, RAB5B, RAB5C, RAC1, RAD54L, RAE1, RAG1, RANBP1,
RANGAP1, RAP1B, RAP1GAP, RAPGEF1, RARA, RASSF3, RASSF9, RAVER1, RBM3, RBM8A, RBMS2, RBPJ, RCE1, RDX, RELT, RERE, REXO1, RFX1, RHPN2, RIOX2, RMND1, RNF13, RNF139, RNF187, RNF2,
RNF215, RNF38, RNF40, RNF41, RNFT2, RNGTT, RNPEPL1, RPL10, RPL15, RPL23, RPL28, RPL3, RPL38, RPL7L1, RPS11, RPS15, RPS29, RPS4X, RPS4Y1, RPS6KA4, RPS9, RRAGA, RRP1B, RRP9, RRS1,
RSBN1L, RSKR, RSPH6A, RTCA, RTKN, RTN4, RUNDC1, RUNX1, RUNX2, RUVBL2, RWDD1, S100A10, S100A11, S100A13, S100A6, S1PR1, SACK1A, SACK1F, SACS, SALL2, SAMD4B, SAMSN1, SARAF, SART3, SAV1,
SBDS, SBF1, SCLY, SDC1, SDHAF1, SDHD, SDR39U1, SEC13, SEC14L1, SELENOI, SELENOT, SEMA3A, SEMA4A, SEMA4C, SEMA6A, SEPHS1, SEPTIN10, SEPTIN8, SERF1A, SERINC3, SERTAD2, SETD7, SEZ6L2, SF3B5, SFMBT2,
SFXN3, SGTA, SH3BP2, SH3PXD2B, SH3RF2, SHC1, SHISAL1, SHLD3, SHOC2, SHQ1, SHTN1, SIM2, SIRAL2, SKIC3, SKP2, SLAIN1, SLBP, SLC10A7, SLC11A2, SLC16A1, SLC16A3, SLC1A5, SLC25A11, SLC25A22, SLC25A25,
SLC25A44, SLC2A3, SLC30A5, SLC35D1, SLC35E2B, SLC36A1, SLC39A1, SLC39A10, SLC39A11, SLC39A14, SLC41A1, SLC46A1, SLC4A2, SLC4A3, SLC52A1, SLC7A6OS, SLFN5, SLITRK2, SMC4, SMG7, SMIM15, SMIM26, SMPDL3A, SMYD3, SNAP29,
SNN, SNRNP40, SNX10, SNX11, SNX18, SOBP, SOCS3, SOD2, SORBS3, SOWAHA, SOX12, SOX9, SPATA20, SPECC1, SPESP1, SPINT2, SPMIP9, SPTBN4, SQLE, SREBF2, SRP19, SRP9, SRPRB, SRSF11, SRSF9,
SSB, SSR2, ST3GAL5, ST6GALNAC4, STAG2, STAMBPL1, STAT2, STIL, STK11, STK17A, STOM, STRBP, STRIP1, STS, SUN1, SUPT6H, SYDE1, SYNGAP1, SYNPO, SYS1, SZRD1, SZT2, TACC3, TADA3, TAF1D,
TAF3, TAF6, TAF9, TAGLN2, TAOK2, TAP1, TASOR, TBC1D12, TBL1XR1, TCF19, TCF20, TEDC2, TFAP4, TFB2M, TFDP1, TFG, TFIP11, TGFBRAP1, THAP1, THBS4, TIGAR, TIMM17A, TIMM17B, TIPIN, TJAP1,
TK1, TLE2, TLL2, TLR10, TMBIM6, TMC5, TMED1, TMED3, TMEM120B, TMEM132A, TMEM143, TMEM179B, TMEM18, TMEM184C, TMEM207, TMEM25, TMEM41A, TMEM63B, TMEM64, TMEM68, TMEM87A, TMEM94, TMPRSS2, TNFAIP1, TNFAIP8,
TNFRSF21, TNIP2, TNK2, TOGARAM1, TOMM7, TONSL, TOR3A, TPBG, TPCN1, TPD52, TPD52L2, TPM2, TPO, TPST2, TRAF7, TRAIP, TRAM2, TRAPPC10, TRERF1, TRIM4, TRIM56, TRIM62, TRIM68, TRIP10, TRMT10C,
TSC1, TSC22D4, TSN, TTLL12, TUBG1, TUBGCP5, TXK, TXLNA, TXNL1, TYK2, TYMS, U2AF1L4, UBAC2, UBALD2, UBB, UBE2A, UBE2C, UBE2D2, UBE2Q1, UBE2Z, UBL5, UBQLN4, UBR7, UFC1, UGT8,
UMAD1, UNC119, UNC119B, UNC50, UNG, UNK, UNKL, URB1, USF1, USP21, USP30, USP36, USP51, USP54, VBP1, VHLL, VPS18, VPS37C, VRK3, VWA7, WDR12, WDR18, WDR43, WDR45B, WDR82,
WDR90, WNK4, WNT2B, XPNPEP2, XRCC2, YAP1, YME1L1, ZBTB35, ZBTB38, ZBTB40, ZBTB7B, ZC3HAV1, ZDHHC2, ZDHHC3, ZDHHC8, ZDHHC9, ZEB1, ZFP62, ZFPL1, ZFTRAF1, ZMAT3, ZMIZ1, ZMIZ2, ZNF124, ZNF155,
ZNF16, ZNF197, ZNF205, ZNF229, ZNF316, ZNF324, ZNF335, ZNF37A, ZNF397, ZNF445, ZNF473, ZNF480, ZNF490, ZNF503, ZNF518A, ZNF525, ZNF526, ZNF544, ZNF550, ZNF559, ZNF560, ZNF574, ZNF585A, ZNF586, ZNF618,
ZNF646, ZNF649, ZNF670, ZNF675, ZNF677, ZNF678, ZNF7, ZNF701, ZNF713, ZNF730, ZNF763, ZNF765, ZNF77, ZNF772, ZNF786, ZNF850, ZNF90, ZNF91, ZNF93, ZNHIT3, ZPR1, ZRANB1, ZXDC, ZYX

Targets supported by PAR-CLIP, qCLASH (117):
- ACBD3 (acyl-CoA binding domain containing 3)
- ANLN (anillin, actin binding protein)
- ANXA5 (annexin A5)
- APPL1 (adaptor protein, phosphotyrosine interacting with PH domain and leucine zipper 1)
- ARHGAP23 (Rho GTPase activating protein 23)
- ATP5F1B (ATP synthase F1 subunit beta)
- BAX (BCL2 associated X, apoptosis regulator)
- CAPN2 (calpain 2)
- CAVIN1 (caveolae associated protein 1)
- CCT4 (chaperonin containing TCP1 subunit 4)
- CCT6A (chaperonin containing TCP1 subunit 6A)
- CDC20 (cell division cycle 20)
- CDC25A (cell division cycle 25A)
- CDC25B (cell division cycle 25B)
- CDC27 (cell division cycle 27)
- CMTM3 (CKLF like MARVEL transmembrane domain containing 3)
- COL6A1 (collagen type VI alpha 1 chain)
- CXCL5 (C-X-C motif chemokine ligand 5)
- DR1 (down-regulator of transcription 1)
- EEF1D (eukaryotic translation elongation factor 1 delta)
- EFHD2 (EF-hand domain family member D2)
- EID2B (EP300 interacting inhibitor of differentiation 2B)
- EIF3A (eukaryotic translation initiation factor 3 subunit A)
- EIF3L (eukaryotic translation initiation factor 3 subunit L)
- EIF4B (eukaryotic translation initiation factor 4B)
- EPHA2 (EPH receptor A2)
- ERGIC3 (ERGIC and golgi 3)
- F11R (F11 receptor)
- FASN (fatty acid synthase)
- FDXR (ferredoxin reductase)
- FERMT1 (FERM domain containing kindlin 1)
- FLVCR1 (FLVCR choline and heme transporter 1)
- FNBP1 (formin binding protein 1)
- FSTL1 (follistatin like 1)
- GAPDH (glyceraldehyde-3-phosphate dehydrogenase)
- GIGYF1 (GRB10 interacting GYF protein 1)
- GNG5 (G protein subunit gamma 5)
- GOT2 (glutamic-oxaloacetic transaminase 2)
- GTPBP10 (GTP binding protein 10)
- H2BC5 (H2B clustered histone 5)
- H4C8 (H4 clustered histone 8)
- HECTD3 (HECT domain E3 ubiquitin protein ligase 3)
- HELLS (helicase, lymphoid specific)
- HSPA8 (heat shock protein family A (Hsp70) member 8)
- IER3 (immediate early response 3)
- INPP5B (inositol polyphosphate-5-phosphatase B)
- INPPL1 (inositol polyphosphate phosphatase like 1)
- IRAK1 (interleukin 1 receptor associated kinase 1)
- IRS2 (insulin receptor substrate 2)
- KAT2A (lysine acetyltransferase 2A)
- KCMF1 (potassium channel modulatory factor 1)
- KHNYN (KH and NYN domain containing)
- KIAA0930 (KIAA0930)
- KLF6 (KLF transcription factor 6)
- KLHL17 (kelch like family member 17)
- KMT2B (lysine methyltransferase 2B)
- LAMTOR1 (late endosomal/lysosomal adaptor, MAPK and MTOR activator 1)
- MAT2A (methionine adenosyltransferase 2A)
- MCM2 (minichromosome maintenance complex component 2)
- MED1 (mediator complex subunit 1)
- MESD (mesoderm development LRP chaperone)
- MRFAP1 (Morf4 family associated protein 1)
- MRPS18B (mitochondrial ribosomal protein S18B)
- MT-CO3 (mitochondrially encoded cytochrome c oxidase III)
- MT-ND5 (mitochondrially encoded NADH dehydrogenase 5)
- MYC (MYC proto-oncogene, bHLH transcription factor)
- MYOF (myoferlin)
- NCS1 (neuronal calcium sensor 1)
- NF2 (NF2, moesin-ezrin-radixin like (MERLIN) tumor suppressor)
- NFIC (nuclear factor I C)
- NHSL3 (NHS like 3)
- OTUD3 (OTU deubiquitinase 3)
- PACS1 (phosphofurin acidic cluster sorting protein 1)
- PAXIP1 (PAX interacting protein 1)
- PDXK (pyridoxal kinase)
- PROSER1 (proline and serine rich 1)
- RBFOX2 (RNA binding fox-1 homolog 2)
- RBM19 (RNA binding motif protein 19)
- RPL10A (ribosomal protein L10a)
- RPL8 (ribosomal protein L8)
- RPS7 (ribosomal protein S7)
- RTL6 (retrotransposon Gag like 6)
- SELENOK (selenoprotein K)
- SEMA7A (semaphorin 7A (JohnMiltonHagen blood group))
- SEPTIN6 (septin 6)
- SF3A1 (splicing factor 3a subunit 1)
- SFPQ (splicing factor proline and glutamine rich)
- SLC19A2 (solute carrier family 19 member 2)
- SLC35F6 (solute carrier family 35 member F6)
- SLC71A2 (solute carrier family 71 member 2)
- SREBF1 (sterol regulatory element binding transcription factor 1)
- SRSF10 (serine and arginine rich splicing factor 10)
- SSRP1 (structure specific recognition protein 1)
- STRAP (serine/threonine kinase receptor associated protein)
- TADA2B (transcriptional adaptor 2B)
- TCERG1 (transcription elongation regulator 1)
- TCP1 (t-complex 1)
- TGM2 (transglutaminase 2)
- TIMP2 (TIMP metallopeptidase inhibitor 2)
- TLE1 (TLE family member 1, transcriptional corepressor)
- TMX3 (thioredoxin related transmembrane protein 3)
- TNFRSF10B (TNF receptor superfamily member 10b)
- TPM3 (tropomyosin 3)
- TPM4 (tropomyosin 4)
- TRIM41 (tripartite motif containing 41)
- UBQLN1 (ubiquilin 1)
- UBR1 (ubiquitin protein ligase E3 component n-recognin 1)
- UQCRFS1 (ubiquinol-cytochrome c reductase, Rieske iron-sulfur polypeptide 1)
- XAB2 (XPA binding protein 2)
- YIPF6 (Yip1 domain family member 6)
- ZFP91 (ZFP91 zinc finger protein, atypical E3 ubiquitin ligase)
- ZNF136 (zinc finger protein 136)
- ZNF282 (zinc finger protein 282)
- ZNF587 (zinc finger protein 587)
- ZNF726 (zinc finger protein 726)
- ZNF827 (zinc finger protein 827)
- ZWILCH (zwilch kinetochore protein)

Targets supported by qCLASH (321):
ABCC3, ACOX1, ADAMTS12, ADAMTS5, ADH5, AKR1B1, ALDH4A1, ALG13, ALG3, AMOTL2, ANKRD65, ANKS4B, ANO6, AP2S1, AP3S1, AREG, ARHGAP33, ATP5F1E, ATXN2L, ATXN7L2, BBC3, BCAS2, BCAT2, BCDIN3D, BCL7A,
BMF, BTF3, BX664615.2, BZW1, C19orf33, CAPNS1, CAPZA1, CASP4, CCDC9B, CCNA2, CDK12, CDS1, CEBPZ, CENPP, CFAP263, CGAS, CHIC2, CHMP5, CLTA, CNP, COA7, COCH, COL7A1, COMMD2, COQ9,
COX8A, CRTC1, CSH2, CTDSP2, CTNNBL1, CWF19L1, CYTH2, DCAF15, DCAF6, DDIT4, DDX21, DENND4B, DHX16, DLAT, DNAJB12, DNM1, DRAP1, DSG2, DSTYK, DYNC2H1, E2F5, EBPL, EDIL3, EEIG1, EFCAB14,
EIF2S2, EIF2S3, EIF3I, EIF3K, EIF4EBP1, EIF5A, ELOVL6, ENSG00000198211, ENSG00000268400, ENSG00000285130, ENSG00000289027, ENTPD7, ERCC8, ESRP1, EVI5, FARSA, FBRSL1, FGF2, FHOD3, FOSL1, FRG1, FSCN1, FTH1, FUOM, FUS,
GAS2L1, GATD1, GIT1, GNA11, GNA12, GPAA1, GRPEL1, H2AC8, H2AX, H2BC4, H2BC8, H3-5, H3C2, H3C3, H4C16, H4C3, H4C5, HOXA13, ICAM1, IGFN1, INTS15, INTS8, IRAK2, IRF9, ITGB3,
JPT2, JUNB, KCNK12, KLHL26, KRT18, KRT80, KRT81, LAPTM4B, LARP6, LGALS4, LIMD2, LIMS1, LMBR1L, LRRK1, LSM4, LSM8, LYSMD1, MAP3K11, MAP4K2, MARCHF9, MCM5, MCU, METRNL, MICALL1, MIER2,
MINAR2, MLLT1, MON1B, MRPL3, MRPL48, MRPS11, MT-ATP6, MT-ATP8, MT-CO1, MT-CO2, MT-ND1, MT-ND3, MT-ND4, MT-ND4L, MTCH2, MTHFSD, MYG1, NDUFA5, NDUFA6, NENF, NIBAN1, NIBAN2, NOB1, NOL9, NOP58,
NPRL3, NPTN, NR2F6, NSUN3, NUP88, NUTM2D, OR10J3, PA2G4, PABPN1, PAX8, PCBD1, PCMTD1, PDAP1, PDSS2, PEF1, PERP, PGAM5, PHF1, PHF5A, PHKA2, PICK1, PIP5K1C, PITPNM1, PKN1, PLK2,
PLP2, POLR2L, POLR3C, PPIAL4A, PRKG1, PRSS8, PRUNE1, PSMB4, PSMD10, PSMD11, PSMD5, PTBP1, PTCH2, PTPA, PTPRO, RABL3, RALGAPA1, RARS1, RAX, RBPMS2, REEP4, RGPD5, RHEBL1, RIMOC1, RNASEH1,
RNF130, RNF135, RPL11, RPL13, RPL14, RPL18A, RPL19, RPL35, RPL39, RPL41, RPS17, RPS2, RPS23, RPS24, RPS25, RPS27, RPS28, RPS3, RPS6, RRAGB, RRM2, RSF1, RXRB, SCRIB, SDHC,
SH3D19, SHKBP1, SHROOM4, SIAE, SIK1, SKA1, SKI, SLC15A2, SLC25A24, SLC27A2, SLC30A7, SMAD3, SMAD7, SMARCA1, SMIM10L3, SMN2, SMO, SMPD4, SNF8, SNX33, SP4, SPIRE1, SPRING1, SPRYD3, SRD5A1,
SRI, SRP72, SRRM1, STK39, SUCLG2, SUFU, SUMO2, TBC1D23, TBCC, THADA, TIMM23B-AGAP6, TM9SF4, TMED4, TMEM161B, TMEM183A, TMEM250, TMEM256-PLSCR3, TMEM44, TMSB4X, TOR4A, TPI1, TPRG1L, TRIM39-RPP21, TRIP6, TTF2,
TTLL6, TTYH3, TUBB4A, TUBGCP3, TYW5, UBL4A, UCHL1, UGGT2, ULK1, VAV2, VPS13B, WASH6P, WDR1, WDR75, WDR77, WIPI1, YBX1, ZFP36, ZNF174, ZNF670-ZNF695, ZNF735
